Transcription factor: CBX2 (chromobox 2)
Species: Homo sapiens
Database: ChEA3 tissue library, upper GI
Content: genes co-expressed with the factor in samples of this tissue

Co-expressed genes (300):
JSRP1 FTH1P15 EEF1A1P30 U40455.1 AC005189.6 RPS4XP4 RP11-385J1.3 HNRNPA1P16 DNMT3B RP11-341D18.6 RPL12P10 RPL7AP8 VAV2 ZNF142 TNN WNT7B IRAK1 SLC67A1-AS MCM2 SETP9 LAS1L MYBL2 MCM7 AC002366.3 XPO6
HMX1 GABRB1 HOXD11 CPSF4 SSTR5 FJX1 LHX3 SLC9A3P2 SUPT16H GNB2 TMEM186 ZBED4 RPL7P19 XRCC6P2 EIF5A PLK1 NEK2P4 ZNF623 ABHD17AP4 HSPE1P3 FAM201B SLC25A5P5 RP5-961K14.1 SSU72L5 RFWD3
ZBED10P CCT5 RANP1 YBX1P2 HOXD12 RP11-57G10.1 RRM1 PPP1R26 XRCC6 C1QL4 RP11-262H14.5 DUSP5P1 TEX19 HMMR IQCJ-SCHIP1 CCT4 RP11-386M24.4 KRT74 VAX2 SSU72L2 CRYBB2 ALG1L6P ALX4 TLX1 TIGD3
IARS2 CDH3 VOPP1 GTF3C4 PSPHP1 PPIAP9 RP11-989E6.13 SRP9P1 KLK14 PLS3 AL021546.6 YWHAG GEMIN8P4 CSE1L SCD ULBP3 CCT6A RP11-5P18.10 HNRNPA3P10 ACTL8 FOXM1 HOXD13 HTR6 PAX7 ALPP
KPNA2 IARS1 SPANXA1 SPANXA2 TPX2 RPN2 MTX1LP CHCHD2 KRT9 LMNB1 WNT3A CDC25B CHCHD2P8 LAPTM4B KRT8P14 EEF1A1P4 RP11-216L13.21 EGFR MCM4 PKM NCAPD2 GJA3 POLD2P1 FSCN1 AC018641.7
MSN ESPNL GOT2 COL17A1 HMGA1P8 RP11-603B24.2 RP11-146E13.5 AHCY YWHAZP2 GTF2IP5 RP11-267M23.6 PDIA3 HNRNPA1P8 POTEF YBX1 RP11-244F12.1 ZNF488 ANKRD63 TRIP13 H2BW1 RP4-641G12.4 TSSK6 INHA PCNA PPIAL4C
RP11-500M8.7 HOXC13 FIBCD1 POM121 MYOF DARS2 OR7C2 CEMP1 ANLN CCT5P2 SAPCD2 WNT10A HOXC10 SHMT2 ANXA2P1 GAPDHP38 FANCI EIF4A1P7 MCM10 RP11-540B6.2 SLC25A5 EEF1A2 CCT3 GAPDHP58 HNRNPA3P12
HCN2 DEFB126 CTC-308K20.3 EEF1A1P16 PCNPP1 RPL9P29 PFN1 NOS3 GPC1 FAM53A NUTM2F AC078899.1 EIF5AP4 FASN TEX261 UBQLN4P1 TAS2R38 PRNP AC090945.1 EIF4H KLK6 NUCLEOLIN SUMF2 KRT18P28 HOXC9
NDC1 LRPPRC YWHAZP4 GAPDHP65 CHMP4B MARS1 RPS2P5 RP11-761N21.2 SAR1AP1 RANP6 RPL21P3 PRKDC NONO SCDP1 EN1 HDGF RP11-481A20.10 PADI3 TOMM34 HSPD1 NECAB2 SPANXC RPRD1B XRCC6P5 RCC2
AD000091.3 PKMP5 RBMXP2 RPS4XP3 RANGAP1 G6PD GAPDH EMX1 HNRNPA3P1 PRPS1P2 FAM199X CDCA7 SF3B3 BNIP3P11 HNRNPA1P28 CEP55 HNRNPA2B1 GAPDHP69 TSSK5P HSP90AB1 ACTBP1 RP11-598P20.3 TPI1P2 ALYREF MCM6
KLK9 RALY GOLGA8K AJUBA KIRREL1 RPSAP76 RPS15AP11 HNRNPA1P26 KDM1A CHCHD2P2 CYCSP39 RPL7A HNRNPA1P59 KCNJ5-AS1 KREMEN2 INTS9 USB1 NUP188 SLC3A2 RP11-571M6.15 SLC39A1 KRT8P13 ZNF572 CDCA5 CTD-3074O7.11
RELL2 TUBA1B OR2AG2 CYB5B AC097711.1 HSPE1-MOB4 MTSS2 HSPD1P5 NRG1 PLOD3 SETP14 AURKA TIMCCP1 FN3KRP AL109923.1 HASPIN SNRPB IMPDH1P6 RP11-61N20.3 RPL5P3 CDC6 RAD21 XRCC5 ALDOA RRM2
